M1 macrophage, Kidney, Kidney cancer
Homo sapiens, CellMarker 2.0

Cell Ontology: CL:0000863
Papers: Macrophage HIF-1α Is an Independent Prognostic Indicator in Kidney Cancer. Clinical cancer research : an official journal of the American Association for 2020 (PMID 32586940)
Tissue: Kidney
Condition: Kidney cancer

Marker genes (1):
- CD86 (CD86 molecule): experiment (PMID 32586940)
